HOPS complex
Schizosaccharomyces pombe, Gene Ontology annotations

A multimeric protein complex that associates with the vacuolar membrane, late endosomal (multivesicular body) and lysosomal membranes. HOPS is a tethering complex involved in vesicle fusion.

Identifier: GO:0030897
Parent terms: is a membrane protein complex; is a vesicle tethering complex
Child terms with annotated genes: vacuolar HOPS complex (3)
Aspect: cellular component
Evidence codes: IBA biological aspect of ancestor

Genes annotated directly: part of, IBA (6):
vps11, vps16, SPOM_SPAC16A10.03C, pep3, vps41, vam6

Further genes annotated to more specific terms (1):
- vps33 (tethering complex ATP-binding subunit VPS33)
